ADRA1B (Homo sapiens): relations recorded in curated interaction databases

ADRA1B interacts with ACKR3 (IntAct) [PMID 28862946]; ADGRG2 (HPRD) [PMID 15174051]; ADRA1A (IntAct/BioGRID/HPRD) [PMID 12888550, 14645668, 15525470]; ADRA1D (IntAct) [PMID 14645668]; AGA (HPRD) [PMID 15174051]; AHSG (HPRD) [PMID 15174051]; ALB (IntAct/BioGRID/HPRD) [PMID 15174051]; AMPD3 (HPRD) [PMID 15174051]; AP1M1 (HPRD) [PMID 15174051]; AP2M1 (BioGRID/HPRD) [PMID 12644451]; AP4E1 (HPRD) [PMID 15174051]; APOA1 (HPRD) [PMID 15174051]; APOA2 (HPRD) [PMID 15174051]; APOA4 (HPRD) [PMID 15174051]; APOC1 (HPRD) [PMID 15174051]; APOC2 (HPRD) [PMID 15174051]; APOC3 (HPRD) [PMID 15174051]; APOE (HPRD) [PMID 15174051]; ATM (HPRD) [PMID 15174051]; BBC3 (HPRD) [PMID 15174051]; CABLES1 (HPRD) [PMID 15174051]; CAMTA1 (HPRD) [PMID 15174051]; CDC45 (HPRD) [PMID 15174051]; CDCP1 (HPRD) [PMID 15174051]; CEP44 (HPRD) [PMID 15174051].
ADRA1B interacts with CFB (HPRD) [PMID 15174051]; CFD (HPRD) [PMID 15174051]; CFH (HPRD) [PMID 15174051]; CHKB (HPRD) [PMID 15174051]; CLCA2 (HPRD) [PMID 15174051]; CNOT1 (HPRD) [PMID 15174051]; CRB1 (HPRD) [PMID 15174051]; CROT (HPRD) [PMID 15174051]; CST3 (HPRD) [PMID 15174051]; CTSL (HPRD) [PMID 15174051]; CXCR4 (IntAct) [PMID 25775528, 28862946, 29426850]; DCD (HPRD) [PMID 15174051]; DERL1 (HPRD) [PMID 15174051]; DGKG (HPRD) [PMID 15174051]; DICER1 (HPRD) [PMID 15174051]; DMD (HPRD) [PMID 15174051]; DRD4 (IntAct/DIP) [PMID 22723743]; EIF3F (BioGRID) [PMID 26497985]; EZR (HPRD) [PMID 16352594]; F2 (HPRD) [PMID 15174051]; F7 (HPRD) [PMID 15174051]; FGA (HPRD) [PMID 15174051]; FLNC (IntAct/HPRD) [PMID 15525470]; FN1 (HPRD) [PMID 15174051]; GABBR1 (HPRD) [PMID 15174051].
ADRA1B interacts with GARIN5B (HPRD) [PMID 15174051]; GCN1 (HPRD) [PMID 15174051]; GFAP (HPRD) [PMID 15174051]; GJC2 (HPRD) [PMID 15174051]; GNA11 (HPRD) [PMID 9481484]; GNAQ (HPRD) [PMID 9481484]; GRAP2 (HPRD) [PMID 15174051]; GSN (HPRD) [PMID 15174051]; HP (HPRD) [PMID 15174051]; HPX (HPRD) [PMID 15174051]; IGDCC4 (HPRD) [PMID 15174051]; IGHG1 (IntAct/HPRD) [PMID 15174051]; IGKC (HPRD) [PMID 15174051]; ITGA2 (HPRD) [PMID 15174051]; ITGB5 (HPRD) [PMID 15174051]; ITIH1 (HPRD) [PMID 15174051]; JARID2 (HPRD) [PMID 15174051]; KCNMA1 (HPRD) [PMID 15174051]; KLK3 (HPRD) [PMID 15174051]; KRT1 (HPRD) [PMID 15174051]; KRT10 (HPRD) [PMID 15174051]; KRT13 (HPRD) [PMID 15174051]; KRT14 (HPRD) [PMID 15174051]; KRT16 (HPRD) [PMID 15174051]; KRT5 (HPRD) [PMID 15174051].
ADRA1B interacts with KRT6A (HPRD) [PMID 15174051]; KRT6B (HPRD) [PMID 15174051]; KRT9 (HPRD) [PMID 15174051]; LAT (HPRD) [PMID 15174051]; LDB3 (HPRD) [PMID 15174051]; MIA2 (HPRD) [PMID 15174051]; MYL4 (HPRD) [PMID 15174051]; NCOA3 (HPRD) [PMID 15174051]; NLRC4 (HPRD) [PMID 15174051]; NOS1 (HPRD) [PMID 12184796]; NPHS1 (HPRD) [PMID 15174051]; NRAS (BioGRID) [PMID 30639242]; OBSL1 (HPRD) [PMID 15174051]; OR2T6 (HPRD) [PMID 15174051]; OR3A2 (HPRD) [PMID 15174051]; OR8D2 (HPRD) [PMID 15174051]; PALB2 (HPRD) [PMID 15174051]; PCDH1 (HPRD) [PMID 15174051]; PCED1B (HPRD) [PMID 15174051]; PDE4B (HPRD) [PMID 15174051]; PDZRN4 (HPRD) [PMID 15174051]; PEG3 (HPRD) [PMID 15174051]; PF4V1 (HPRD) [PMID 15174051]; PLA2G4F (HPRD) [PMID 15174051]; PLAG1 (HPRD) [PMID 15174051].
ADRA1B interacts with POU6F2 (HPRD) [PMID 15174051]; PPBP (HPRD) [PMID 15174051]; PPP1R9B (IntAct/HPRD) [PMID 17464283]; PRG4 (HPRD) [PMID 15174051]; PRKCA (HPRD) [PMID 9353340]; PRKN (BioGRID) [PMID 35256949]; PRSS3 (HPRD) [PMID 15174051]; QTRT2 (HPRD) [PMID 15174051]; RANBP2 (HPRD) [PMID 15174051]; RANBP3 (HPRD) [PMID 15174051]; RESF1 (HPRD) [PMID 15174051]; RLF (HPRD) [PMID 15174051]; RYR2 (HPRD) [PMID 15174051]; SACS (HPRD) [PMID 15174051]; SAG (HPRD) [PMID 8617782]; SCAF1 (HPRD) [PMID 15174051]; SCN5A (HPRD) [PMID 15174051]; SEC61B (HPRD) [PMID 15174051]; SEMA6C (HPRD) [PMID 15174051]; SERPING1 (HPRD) [PMID 15174051]; SETX (HPRD) [PMID 15174051]; SGO2 (HPRD) [PMID 15174051]; SH3BP5 (HPRD) [PMID 15174051]; SLA2 (HPRD) [PMID 15174051]; SLC1A5 (HPRD) [PMID 15174051].
ADRA1B interacts with SLC25A13 (HPRD) [PMID 15174051]; SLC9A8 (HPRD) [PMID 15174051]; SORBS3 (HPRD) [PMID 15174051]; SPAST (HPRD) [PMID 15174051]; SPATA31A7 (HPRD) [PMID 15174051]; ST13 (HPRD) [PMID 15174051]; STAT1 (HPRD) [PMID 10652206]; THRAP3 (HPRD) [PMID 15174051]; TIAM1 (HPRD) [PMID 15174051]; TLN2 (HPRD) [PMID 15174051]; TMEM115 (HPRD) [PMID 15174051]; TRAPPC11 (HPRD) [PMID 15174051]; TSC22D1 (HPRD) [PMID 15174051]; TTN (HPRD) [PMID 15174051]; TTPAL (HPRD) [PMID 15174051]; TTR (HPRD) [PMID 15174051]; ZNF232 (HPRD) [PMID 15174051]; ZNF292 (HPRD) [PMID 15174051].